Organism: Mus musculus
Source: Enrichr library MGI Mammalian Phenotype Level 4 2024
Set type: genes associated with a phenotype
Resource: http://www.informatics.jax.org/

Genes (48):
- Ankfn1 (ankyrin-repeat and fibronectin type III domain containing 1)
- Atp2b2 (ATPase, Ca++ transporting, plasma membrane 2)
- Bdnf (brain derived neurotrophic factor)
- Cacng2 (calcium channel, voltage-dependent, gamma subunit 2)
- Cars2 (cysteinyl-tRNA synthetase 2, mitochondrial)
- Cdh23 (cadherin related 23 (otocadherin))
- Celsr1 (cadherin, EGF LAG seven-pass G-type receptor 1)
- Chd7 (chromodomain helicase DNA binding protein 7)
- Cimap1d (CIMAP1 family member D)
- Clic5 (chloride intracellular channel 5)
- Clrn1 (clarin 1)
- Col2a1 (collagen, type II, alpha 1)
- Drd3 (dopamine receptor D3)
- Efnb2 (ephrin B2)
- Elmod1 (ELMO/CED-12 domain containing 1)
- Ephb2 (Eph receptor B2)
- Eya1 (EYA transcriptional coactivator and phosphatase 1)
- Gfi1 (growth factor independent 1 transcription repressor)
- Grxcr1 (glutaredoxin, cysteine rich 1)
- Jag1 (jagged 1)
- Kcne1 (potassium voltage-gated channel, Isk-related subfamily, member 1)
- Kcnq1 (potassium voltage-gated channel, subfamily Q, member 1)
- Tbx1 (T-box 1)
- Maoa (monoamine oxidase A)
- Mir96 (microRNA 96)
- Myo15a (myosin XVA)
- Myo6 (myosin VI)
- Myo7a (myosin VIIA)
- Nisch (nischarin)
- Pcdh15 (protocadherin 15)
- Pcdh20 (protocadherin 20)
- Phex (phosphate regulating endopeptidase homolog, X-linked)
- Pou3f4 (POU domain, class 3, transcription factor 4)
- Pou4f3 (POU domain, class 4, transcription factor 3)
- Ppfia2 (protein tyrosine phosphatase, receptor type, f polypeptide (PTPRF), interacting protein (liprin), alpha 2)
- Rbpjl (recombination signal binding protein for immunoglobulin kappa J region-like)
- Scn1a (sodium channel, voltage-gated, type I, alpha)
- Serpinb12 (serine (or cysteine) peptidase inhibitor, clade B (ovalbumin), member 12)
- Sipa1 (signal-induced proliferation associated gene 1)
- Slc12a2 (solute carrier family 12, member 2)
- Slc26a4 (solute carrier family 26, member 4)
- Sox2 (SRY (sex determining region Y)-box 2)
- Sptbn4 (spectrin beta, non-erythrocytic 4)
- Unc5c (unc-5 netrin receptor C)
- Ush1c (USH1 protein network component harmonin)
- Wfs1 (wolframin ER transmembrane glycoprotein)
- Whrn (whirlin)
- Zeb1 (zinc finger E-box binding homeobox 1)

Gene list: Head Bobbing MP:0001410
